Organism: Homo sapiens
Source: DSigDB
Evidence: approved drug, PubChem bioassay activity

Targets (3):
- ALB (albumin): Kd 2.0 uM; Kd 4.67735 uM; Kd 5.4 uM; Kd 12.0 uM
- PPARG (peroxisome proliferator activated receptor gamma): Ratio Potency (uM) 9.08587 uM; Potency 11.0078 uM; Ratio Potency (uM) 11.1001 uM; Ratio Potency (uM) 13.8006 uM
- TP53 (tumor protein p53): Potency 39.8107 uM

Compound: warfarin
